Immune Deficiency, Familial Variable
Rattus norvegicus, Rat Genome Database disease ontology annotations

Identifier: DOID:9003788
Parent terms: is a primary immunodeficiency disease
Evidence codes: ISO sequence orthology

Genes annotated directly (2):
- Irf2bp2 (interferon regulatory factor 2 binding protein 2): ISO from ClinVar PMID:25741868
- Tnfrsf13b (TNF receptor superfamily member 13B): ISO from ClinVar PMID:16007086
